# protein/peptide accumulation: abnormal

Organism: Nakaseomyces glabratus CBS 138
Source: Candida Genome Database phenotype annotations

Abundance of a specified peptide/protein; production to a certain level.

Genes whose perturbation gives this phenotype (5):
- FIG1 (Fig1p): unspecified, haploid, classical genetics PMID:20199593
- VID30 (glucose-induced degradation complex subunit VID30): unspecified, haploid, classical genetics PMID:20199593
- VID24 (glucose-induced degradation complex subunit VID24): unspecified, haploid, classical genetics PMID:20199593
- YTA12 (m-AAA protease subunit YTA12): unspecified, haploid, classical genetics PMID:20199593
- MSP1 (protein-degrading AAA family ATPase MSP1): unspecified, haploid, classical genetics PMID:20199593
